L-valine catabolic process
Aspergillus nidulans FGSC A4, Gene Ontology annotations

The chemical reactions and pathways resulting in the breakdown of L-valine.

Identifier: GO:0006574
Synonyms: valine breakdown; valine catabolism; valine degradation
Parent terms: is a branched-chain amino acid catabolic process; is a proteinogenic amino acid catabolic process
Aspect: biological process
Evidence codes: IBA biological aspect of ancestor; IMP mutant phenotype

Genes annotated directly (1):
- echA (enoyl-CoA hydratase echA): acts upstream of or within, IMP PMID:15554960

Genes annotated directly: involved in, IBA (6):
- ANIA_00593 (uncharacterized protein)
- ANIA_03591 (CoA-acylating methylmalonate-semialdehyde dehydrogenase)
- ANIA_04323 (branched-chain amino acid aminotransferase, cytosolic)
- ANIA_05957 (branched-chain amino acid aminotransferase, cytosolic)
- ANIA_06844 (mitochondrial 37S ribosomal mS47 domain-containing protein)
- ANIA_07878 (uncharacterized protein)
